JUN CH12.LX mm9
Mus musculus, Enrichr library ENCODE TF ChIP-seq 2015

Set type: target genes near binding peaks of a transcription factor in ChIP experiments
Resource: http://genome.ucsc.edu/ENCODE/downloads.html

Genes (1657):
4930483J18Rik Ubn2 Ssh2 Gpr137c Cd53 Napepld Cblc Dync2li1 Clcn4 Armcx6 Lsm4 Gm5643 2310061I04Rik Kbtbd11 Pik3ca Rab44 Armcx5 Neil2 Tnk2 Crim1 Il15ra Gpr35 Nabp1 Smg5 Esm1
3830408C21Rik Cntd1 Apold1 Ccl22 Mpp2 Blnk Ak8 Mybl2 L3mbtl3 Shcbp1 Dmrtb1 Camta1 Creb3l2 Dek Rbm12 Zfp1 Arf1 H2-Q4 Plpp1 Slc25a19 Mapk1 Ubap1 Gab3 H2bc26 P2ry12
Ercc1 Aff3 Zfp672 Mast2 Abce1 4732491K20Rik Gm19276 Galnt1 Synpo Morf4l1-ps1 Knl1 Scrn1 Gm2848 Ankrd33b Zfp874b BC026585 Cldn4 Nufip1 Glod4 Gm3716 Rfx7 Klf6 Cdc42ep4 Sumf2 Ifi202b
Tapbp Camk2d Tbce Pgghg Lgals8 A230072C01Rik Rbm3 Rassf2 Tbp Eif5 Iars1 AI115009 Psors1c2 Ociad2 Gm4827 Necap1 Tmem222 Tet2 Fut8 Btk Lockd Smg6 Tet1 Bbs12 Zpbp2
Farp1 Gbp7 Ptprj Slc35a4 Eif3k Helz2 Ankrd54 Exoc5 Rnf157 Zfp52 Gm4861 C9orf72 Acod1 Irf2bpl 1700025M24Rik Cdk7 Pcdhga2 Alpl Eif4enif1 4930444M15Rik Arid5a Rad51c Pelp1 Fbxw11 Gtf2a1
Klf11 Cnbp Fam89a Nme1 Myl12a Traf1 Slfn3 4930567H12Rik Mir9-2 Rhoq Snx20 Lancl2 Ppp1r16b Ubxn11 Zfyve16 Psmb8 Aldoa Zfp1006 C7 Gpatch2 Fcgr2b Mxra8 Rmp24 Tmem125 Gm10389
Maff Lemd3 Syngr2 T2 Snrpa Clec4b2 1110019D14Rik 9130230L23Rik Cbx7 Nckap1 Ppp1r2 Egln2 Ing5 Csn3 Hesx1 Rab30 Gtf2f1 Dnajc5b Timd4 Ccr1l1 Psmd11 Cd70 Cyp4f18 Gem 5430402O13Rik
Timm22 Gpr68 Atg2a Ubald1 G530011O06Rik Ubl3 Gm10432 Zfp639 Sigmar1 Ehd3 Lsm14a Eogt Gpr171 Cfp Trmt10a Sec23b Lpar6 Pole Snx32 Pik3ip1 Pim1 Dusp10 Mir3102 Ing4 Stil
Il21 Neu1 Casp7 Ppt1 Gtf2h4 Bbof1 Elk3 H4c1 Usp25 Coa3 Uxt Phkb Ap5m1 Map3k19 Ube2v1 Amn1 Tnfaip3 Iqgap3 Atp6v0c-ps2 Atg5 Lrch3 Mrps18b Got1 Camk2a Fgd3
Tmem128 Utp18 Cysltr1 Tcta Xrcc5 Ubn1 Ppp1r11 Usp44 Tmprss11g Ifi44 Sirt6 Osgin2 Mdm2 Krtap3-2 Mpzl3 Scarb2 Mrm3 Cobll1 H3c1 Pik3cg Tceal9 Myh2 Zfp868 Snord68 Synb
Slc16a10 Inpp5b Kcnk10 Klf7 Fli1 Hexim2 Acadl Etnppl Erlin1 Rpp38 Rab11fip1 Uso1 Arpc2 Mrtfa Elmo1 Jak2 Gpatch4 Rpl18 Cd180 Acad9 Cbln3 Fcrl5 Nudcd2 Mcoln2 Plekhh2
Flacc1 Esyt1 Bcl6b Spcs3 Gripap1 Rassf7 H4c9 Ralgapb Dubr Cd274 Mir22hg Eif4a1 Ccdc80 Banf1 Kxd1 Cxcl10 4930449E18Rik 2010109A12Rik Setd2 Gm1647 H4c14 4833419F23Rik Shc4 H1f8 Zmat3
Zfp446 Ccl12 Mir1956 Ypel5 Ppp1r10 Btn2a2 Fam167b Pold4 Nop16 A930001C03Rik Zfp940 Cngb3 Bcl10 Map3k4 Inip Spag9 Rc3h1 Arid3b Ift20 Dhrs13 Nek8 Magi2 Itgb1 Ctps2 Mrpl16
Cnih4 Ankrd55 Gpr107 H2-DMb2 Timcc Cyren Pdzd7 Ly75 Nf1 Man1a Xirp1 Sbds Olfml3 Rad23a Klhl12 Stard5 Rsl1d1 Zfyve26 Slc25a45 Rgs13 4930428O21Rik Cd5 Kif23 Cul5 Ptprs
Paf1 Grk2 Zfp983 Ifna4 Map10 Slc43a2 Taf8 A630001G21Rik Cdkl5 Postn Smco2 Tdg Card11 Tlr9 Baz2b Sp3 Scpep1 Kctd3 Gm9054 Eif4e Atp6v0e Ube2h Ylpm1 Mir1894 Cd80
Itgax Ckap4 Grap Ppip5k2 Fdxr H2ac25 Birc3 Heg1 Pla1a Dpy19l4 Tanc2 Aim2 Bcor Gemin6 S1pr1 Alpk2 Vps25 Aftph Rab10os Smim3 Tlr12 Entpd6 Snapc5 Zfand3 Plekhm1
Tubb2b Gm19710 Nrg4 Lgals1 Clic1 Agbl2 4930404I05Rik Naalad2 Zfp36l1 Rasgrp3 Aspm Wdr95 Ift172 Hpgds Speer1m Nr1d1 Rabggta Gimap5 4930546K05Rik Cacna1f Csdc2 Susd3 Or9q1 Iscu Pak6
Txnl4b Zfp563 Slc1a4 H1f1 Cybb Alg1 Inf2 Muc20 Or4c126 Tyw2 Sugt1 H2-K2 Fhl4 Rps11 Cd74 Runx1 Cfap276 Cp Tomm5 Gm5547 Ube2g1 Ranbp1 Nrarp Tcf25 Ktn1
Eya3 Spag11a Phf11 Itfg1 Arih2 Nfkbil1 Gm6936 H2bc11 Rnf43 Sack1g Prc1 Mir27a 2310010J17Rik Gns Agpat4 Osmr Jazf1 Lrrtm2 Ufsp2 Sat1 Zfp874a Gm12250 Plp2 Adamts6 Dennd5a
Dnai3 Adgre1 1700113A16Rik Erich1 Irf4 Zfp335 Lrrc25 3300005D01Rik Rad51ap1 Gm7334 Polr1has Gpr82 Clk4 Sft2d2 Serpinb9 Zfp619 Ptk2 Atad1 Wsb1 Zfp788 Osm Zmym4 Pcdh12 Fanci Zfp740
Naa20 Vps51 Il4 Syt11 Magt1 Slc1a5 Tmub2 Jpt1 Snrpa1 1700063D05Rik Mgat4a Tomm40 P2ry13 Tox3 Mir21a Nlrx1 Skil Tcp11x2 Arhgap15 Ctla4 Chek2 Uqcrq Il13 Suco Parp10
Haao Rcc2 Tmem140 Mfhas1 Usp28 Dapk3 Mir698 Nfkbiz Il2ra Wdr45 Shld2 Mzb1 Il5ra Ttc1 Zswim1 1700064M15Rik BC048403 Top1mt Gstt3 Cggbp1 Mapk6 U05342 Zar1l Hscb Snx11
Cdca4 AU040320 Tuba1a Gpr132 Krtap16-1 Rnf183 Hc Ccdc15 Dhx33 Znhit1 Plekho2 Zbtb38 Asxl1 Cpd Atp6ap2 Zmynd11 Gm20125 Hmgb2 Zc3h4 Cd3e Dclre1a Mir1839 Unk Bsdc1 Prcd
Hspb3 Pcgf5 Bcl2a1a Mir5130 Homer1 Gars1 Psmb1 Phospho2 Map4k3 Ociad1 Garin1a Kat2b Dusp8 Zwint Dagla Cetn1 Dsn1 Fbxl4 Dnaja2 Ints13 Ppp2r1a Men1 Itga4 Rpf1 Lpxn
Zbtb32 Gbp2 Dennd4b Txn1 H2-D1 Gm14137 Ccdc22 Platr7 Rnps1 Evi2a Psma2 Atp2a3 C1qtnf1 Arid1a Elp5 Btbd2 Igsf8 Oser1 Uty Nup58 Slc43a3 Smap1 Tnfrsf8 Mir491 Ndufa10
Eif4e2 Sh2d2a Trafd1 A330023F24Rik Ptpn1 Ppfia3 Gm6260 Pnpla8 Mir23a Gfral Trim12a Arid4b Leng8 Mir3471-1 Clip4 Eps15 Tm9sf4 Pou2f2 Birc5 Il6ra Snx27 Srebf2 Mt3 Nrl Mir96
Kcnmb3 Atp6v0c Alox15 Bnip2 Tubb3 Abcc10 Mnt Mcur1 Dthd1 Tbl3 Gm3219 Rabgap1l Nars1 Tmem38a Mcl1 Git1 Frat2 Atxn2l Tle6 Glyr1 Amz2 Ggps1 Afg3l1 Pold3 Fn1
Ccni Eif1ad Tsg101 Meaf6 Gatm Glipr1 Far1 Bspry Txndc16 Ubr4 Gm10052 Elf4 Cfap45 BC031361 Plin2 Tchhl1 Rpl13 Cinp Fam53c Bivm Slc38a1 Pml Fam162b Igfbp2 Lin9
Snx30 Ift57 Snora20 Ttll7 Atp5f1d Map4k1 Iars2 Creb5 Il12b Rpl10 Grn Ttc4 Sesn3 Kif2a Map3k14 Cenpp Arf6 1110020A21Rik Ptch1 Ddhd1 Tas2r143 Coro7 Sap30bp Ippk Tmsb4x
Susd6 Cnpy3 4930429B21Rik 0610040F04Rik Map4 Snord35a Btbd19 1700044K03Rik Atp6v0a1 Bbs7 Bcl2a1d Pdcd1 Cited2 Mrpl32 Pde1b Kdm2b Mdc1 Dvl1 Aurkb Ncdn Rubcnl H2ac11 Zfand2a Mettl8 Mbnl1
Desi2 Kynu Rbpms 2310001H17Rik Nos2 Nemp1 Arhgap22 Xpo5 Zfp106 Tex14 Or7e176 Hivep3 Rph3a Slamf6 Wdr62 Lpcat3 1700122O11Rik Malt1 Slc35h1 Slfn2 2610020C07Rik Dcaf17 Mttp Fance Il2rg
Ferry3 Epcam Sema4c 5730405O15Rik Sh3bp5l Cd2 Rasgrf2 2310033P09Rik Rnf167 Cd5l Ing3 Pik3r6 Akna Sphk2 Cdc42 Spop Lime1 Ly6g6c Lasp1 Agmo Itfg2 H2-Ab1 Synj1 Rel Cnot6l
Rccd1 Tbc1d25 Dusp16 Aff1 Gm1976 Anks1 Spred2 AA465934 St8sia6 Zfp593os Zfp91 Gm19897 Pcnx3 Phf11d Plscr1 Arl5a Aspa Zhx2 Masp2 Tbl1x Arhgap27os3 Eif5a Pxmp2 Dctn3 Rnasel
4930432J09Rik Fer Hilpda Ccr6 4930554C24Rik Metap1 Mcrip1 Milr1 Ccdc180 Trim69 Mcoln3 Gigyf2 Oxsm Polr2i Cul1 Alox5 C920009B18Rik Bbc3 Prkaa1 Lrp10 Slc17a5 Arhgef38 Ppp1r15b Cbx5 P4hb
Vamp2 Ehd1 Btaf1 Adap1 Prnp Rab11b Med29 Scg2 Nfkbia Cpeb2 A930024E05Rik Tbc1d23 Zfp687 Fam220a Znrf2 Tmem33 Plekha1 Sh2d1b1 Mir5131 Trappc1 Pabpn1l Rrm2 4921524J17Rik Rhoa Kank3
Il12a A930003A15Rik Zfp593 Dab2 Syn1 Qtgal Nckipsd Klrb1b Socs5 Snhg15 Sdc4 Timm50 Larp7 AI504432 Arhgap26 Slc20a2 Litaf Septin7 Pdap1 I730030J21Rik Wdfy2 Zyx Tmem71 Cd22 1700030J22Rik
Fblim1 Cd200r1 Ppan Ccr9 Adcy10 Bet1 Lclat1 Kif3b Zbp1 2210417A02Rik Cd82 Pdcl3 Ccr5 Ppm1a Mir5121 Cntrob Mir24-2 Dap3 Mideas Rpl26 BC064078 Crebzf Clasp2 Arhgap30 Hmces
Zfp273 D630045J12Rik Bco2 Mir5103 Acsl4 Pdpk1 Tnfsf14 Inpp5d Hivep1 Gnai1 Unc119b Pigh Minpp1 Ppig Lat2 Ier2 Tlr3 Slc2a9 A930019D19Rik Clec2i P2ry2 Chpf Prrg4 Psd4 Heca
Myh13 Grxcr1 Picalm Fosl1 Smim30 4930542C21Rik Tmem198 Spsb2 9430069I07Rik Il3ra Elapor1 Ifnlr1 Als2 Fhip1b Apba1 Gm4832 Slco5a1 Tmem116 Acbd4 Adprh Foxo3 Krtap9-21 Cct6b Ntaq1 Apcs
Osgepl1 Plk4 Cxcr5 Cebpg Mtag2 Iba57 Il11 Gm6682 Etohd2 Btg2 Furin Stk40 Cd40 Pik3ap1 Noxa1 Tirap Slamf9 Bltp3b Cd52 Tdg-ps2 H2-Aa Tinf2 Notch1 D330023K18Rik 1700056E22Rik
Ensa Snora70 A630019I02Rik Dhrs7b Ssr3 Garin5a Kbtbd7 F9 Phf11a Dennd3 Creb1 Srp19 Grm6 Got2 Cd19 Plod3 Dhx32 Hoxa10 6030468B19Rik Slc2a5 Ubc Ugdh Asl Xrn2 Map3k11
Zkscan1 Ppm1b BC024978 Ssc5d Gypc 1700034P13Rik Tnfsf8 Zbtb10 Ywhah Il15 Niban1 Oxsr1 Sntb2 Chmp1b2 Sostdc1 Batf3 Usp17lb Btbd9 Alkbh3os1 Ubl7 Zfp959 Ogfod1 Luc7l2 Ankub1 Or7d9
Napsa Ptpn22 Mx1 1300002E11Rik Fndc3a Stx11 Stat3 Pou2af1 Sdcbp2 Mmgt1 4930568G15Rik Fgf1 G6pc3 Dennd2d Gm19510 Kcnq1ot1 Gm6455 Limd1 Ugt1a6a Clstn3 Actr1b Srgn Sesn2 Cfap210 Zfp830
Slc25a44 Gpalpp1 Sik1 Ccdc43 Adh5 Adat2 Defb2 Crppa Tgif1 Spire2 Tmem184b Nmnat3 Ubqln1 Tmem106a Ninj2 Lrrc8a H2aj Fcgr4 Castor2 Cdh17 Pea15a Dusp2 Prss41 1700030F04Rik Emc10
Gusb Adnp2 2010016I18Rik Slc25a51 Tmem268 Vps37c Zfp219 Mafg Npm3-ps1 Gpr174 Peli1 Asph Zfp953 Tmem60 Tmem151b Hax1 A430093F15Rik Csf2ra Dtymk Nudt18 Mnd1 Nol8 Klhl15 Ell3 Sfxn3
Jun Cttnbp2nl Ccser2 Ak5 Tmpo Hba-a1 A130010J15Rik Snx16 4921536K21Rik Snord33 Gpr18 Kmt2e Gin1 Isy1 Cycs Scyl2 Mybph Phlda3 Lars1 Becn1 Cd69 Hoxb8 Irag2 2010204K13Rik Nppb
Clec12a Nfat5 Nudt21 Cep120 Zfp184 Lyzl1 Entpd5 1700084E18Rik Smim7 Mir183 Spaca9 Zfp595 Ormdl3 Rab35 C1s2 Gm19705 A4galt AI597468 Mettl21a Mrps22 Tmem53 Akr1b1 Impdh1 Rock2 Gsx1
Clint1 Faim Rpl39l Tank Dtd1 BC035044 D930020B18Rik Rgs2 Bud31 Esyt3 Kif13b 1700030A11Rik Cpsf3 Gpx3 Clec4n Eif4e3 Taco1 Ankrd40 Nup160 Lacc1 Skida1 Cmas Sh2b3 Aknad1 Plau
A730043L09Rik Man2a1 5830418P13Rik Rufy1 Zfp384 Atp10d Huwe1 Slc35b2 Mri1 Kctd12 Plcd3 Nkain1 Tlcd1 Spata17 Gpr65 Ebi3 Tigit Rapgef1 Mcm6 Ankk1 Nolc1 Pacsin1 Isg20 Rims3 Otos
Slc25a23 Slk Itsn1 Zfp945 Gm15772 Klhl41 Tiprl Gbp3 Trhr2 Coq8b Dcaf1 St7 1810014B01Rik Pld4 Gm9926 Zfand5 Usp36 Dennd2b Pgp Ppfia4 Slc38a7 Polr2m Mbtd1 F12 Il18
4930506C21Rik Mrps30 Itgb1bp1 Scarb1 Gm7367 Ticam1 Mynn Cdip1 Wfdc21 Senp2 Zfp458 Ncf1 Ripor2 1700028B04Rik Hps6 Trmt2a Cyfip2 H2-Q7 Echdc3 Pot1a Aggf1 Pot1b Ccdc122 Spi1 Lcn12
Bmpr2 Tuba1c Cabs1 Edc3 Shtn1 Ankrd34c Sh2d4b Gm15133 Usp40 Fut1 Sytl1 Diaph3 Stk32a Aif1 Slc38a6 Cd86 Ccng2 Zfp811 Gm6634 Poglut2 Ccr1 Yeats4 Afmid Tlr4 Snord32a
Igf2r Rhoj Plbd2 Nqo2 Cdcp2 Ppm1m Gm6498 Daam1 Marcks Srgap3 Rbm3os Cass4 Il10 Neat1 Ubd Kyat1 Sec11c Scand1 4632427E13Rik D16Ertd472e Fam98a Cbx8 Ap3m2 Erp29 1700066N21Rik
Lsp1 Vps45 Zgrf1 Braf 4930509E16Rik Slc25a37 Zeb2os Zfp457 Tyw1 Cfap96 Ccr3 Bod1l Nfkbie Vps37b Abi1 Rpl36a Gm6644 H2-K1 Or5h19 Mir155 Tnf Mbnl2 Myo1e Recql5 Xbp1
Acox3 Pon2 Ankrd42 Slc25a11 Plekha3 C78339 St3gal1 Ca13 Hsp90ab1 Pgap6 Lbh Pnrc1 Pmepa1 Zfp438 Med14 4933432I03Rik Lck Acads Vrk3 Nop58 Apol7d Epb41 Jak1 Htra4 2310069B03Rik
Arhgap19 5031425E22Rik Rps9 Dusp18 Ubxn4 Usp9x Sft2d1 Lnpep Prmt2ip AU019990 Zfp385c Zfp426 Taf7l Glud1 Dusp14 Entpd1 Gprasp1 Polh Sct 4933405E24Rik Dctn2 Bltp1 Blk 9330175E14Rik Tnfaip1
Mir3074-2 Trp53cor1 Ndufb6 Gm7904 Rab3b Itpripl1 Abhd11 Tspan2os Sec24d Atf3 H4c16 Trib1 Zcchc7 D330041H03Rik Aifm2 Slfn10 Chit1 4933433G15Rik Atg16l2 Snord34 C3ar1 Shld1 Nr4a2 Tbcb 9330179D12Rik
Babam2 Dapp1 Chchd5 Llgl2 Clpp Arhgap11a Klrb1-ps1 2500004C02Rik Sumf1 Letm2 Gm16998 Ctdnep1 Trmt5 Ankrd24 Tpd52l2 Tmx3 Tubb6 Ltb Bin2 Nfrkb Vps54 Cenpu Psmd8 Prkcd D030047H15Rik
Ndfip1 Fndc7 Rbks Naf1 Banp Rasl10a Polr1h Dusp3 Ccdc50 Or5k8 Gsk3b Hmmr Elob Hnrnpa1 1700017G19Rik A930015D03Rik Cryzl1 Tspan2 Map2k5 Gtpbp2 Tasl Arpc5l Arrb2 Prmt9 Dynlt4
Cmtm6 H2-Eb1 Ptprc Nlrp1b Snrnp35 Tut4 Mettl13 Krt7 Lamc1 Evi2b Sypl2 Mms22l Snx9 Glipr2 Stmn4 Tk1 Sh3gl1 Cbarp 1110006O24Rik Sult6b2 Myl6 Birc6 Rhob Odad4 Trim45
Map3k8 Inpp4a Fbxw9 Dap Rnaseh2c Ly96 Atp13a3 Igtp Speer9-ps1 Isca1 Mettl16 H2-Q9 Morrbid Ube2b Pex3 AU040972 Wdfy4 BC049762 Stat4 4930543E12Rik Spty2d1 4930578M01Rik Zfp869 E030011O05Rik AI607873
Rlbp1 Irf7 H2-L Hpcal1 Kifc5b Cd151 Gstt4 Dusp22 Thumpd3 Siah3 Dusp1 Ifi27l2a Plk3 Acot2 Slc6a12 Ppp2ca Phf11b AI316807 Cpne1 Cltc Snrnp70 Ankrd13c Armh1 Bmp8b Phtf2
Ryr3 Apbb3 Atxn1 Dkkl1 Oosp1 Gm4278 Rnf19b Nyx Gm12298 Cic Dleu2 Cnbd2 Mir22 Mpzl2 Ubald2 Snord35b Zfp473 1700047M11Rik Gm21057 Cmss1 Atp6v1g2 Tecpr2 Dock2 Apool Mrps33
Casp4 Cldn34b2 Prkab1 Nt5dc3 Ap2b1 Anapc10 Dhx38 Zcchc13 Btg3 Ftdc2 Gm16897 Plek Wtap Pdcd7 Pdhb Ticam2 Smad9 Bhlhe40 Pik3r3 Snu13 5031425F14Rik Macir Yju2 Mxd1 Cbfa2t3
Lmf1 Rad18 Eif2d Cuta Sec16b Dgkg Pigv Atf6 Cdhr5 Ppp2r5b Srpk3 Eif3d Zbtb21 Napa Rorb 1700027J07Rik Kcnab3 Cabcoco1 5930438M14Rik P2ry10b Fnip1 Ier5l Srr Il21r Higd2a
Fank1 Qser1 Rbbp7 Slc39a13 Cetn4 Rasgrp2 Rad51b Lrrfip2 Tmem183a Sectm1a Sox15 Scamp2 Casp1 Fgf21 Crtc1 Tnfsf13b Coq7 Rhod Prex1 Fgfr1op2 Gstm4 Nhlrc2 Dync1li1 Tle3 H2-M3
Jund Ms4a1 Socs7 Gm13807 Ftsj1 Mir5129 Ube2g2
